Glycerophospholipid biosynthesis
Rattus norvegicus, Reactome, Enrichment Map gene sets

Identifier: R-RNO-1483206.1
Note: members projected from human orthologs

Genes (117):
Ptdss1, Gnpat, Abhd4, Lpcat3, Cdipt, Plaat5, Slc44a5, Gpd2, Lpin2, Cds1, Plaat3, Mboat1, Agpat5, Pla2g12a, Pla2g2f, Pla2g4d, Gpat4, Lpcat4, Pla2g5, Hadhb, Chat, Osbpl10, Csnk2a2, Tafazzin, Plaat1,
Pnpla3, Slc44a2, Pnpla2, Pla2g4a, Acp6, Ptdss2, Lipi, Mgll, Cpne6, Dgat2, Pemt, Crls1, Abhd3, Pla2g3, Lpgat1, Pla2g4e, Gpd1, Ddhd1, Pla2g15, Pitpnb, Lpin1, Pla2g4f, Pcyt1a, Pld2, Hadha,
Agk, Ddhd2, Osbpl8, Pld1, Gpat3, Csnk2a1, Mboat2, Pla2g2d, Stard10, Osbpl5, Pla2g2a, Cds2, Pla2r1, Pcyt1b, Etnppl, Plb1, Miga1, Slc44a3, Pld6, Chkb, Pitpnm2, Etnk1, Selenoi, Pla2g4c, Pctp,
Phospho1, Pla2g4b, Pitpnm3, Gpat2, Cpne7, Cept1, Awat2, Pla1a, Pcyt2, Pla2g6, Pla2g1b, Chka, Lpin3, Plbd1, Dgat2l6, Gpam, Dgat1, Chpt1, Agpat3, Lclat1, Mfsd2a, Miga2, Alpi, Lpcat2, Etnk2,
Slc44a1, Csnk2b, Cpne1, Cpne3, Pitpnm1, Agpat4, Pnpla8, Lpcat1, Pgp, Agpat1, Tmem86b, Liph, Agpat2, Pla2g10, Stard7, Slc44a4, Gpd1l
